Organism: Drosophila melanogaster
Source: Gene Ontology annotations
Aspect: biological process
Evidence codes: IMP mutant phenotype

Genes annotated directly (1):
- Gale (UDP-galactose 4'-epimerase): involved in, IMP PMID:22654673

GO term: UDP-N-acetylgalactosamine biosynthetic process
The chemical reactions and pathways resulting in the formation of UDP-N-acetylgalactosamine, a substance composed of N-acetylgalactosamine, a common structural unit of oligosaccharides, in glycosidic linkage with uridine diphosphate.
Identifier: GO:0019277
Synonyms: UDP-N-acetylgalactosamine anabolism; UDP-N-acetylgalactosamine biosynthesis; UDP-N-acetylgalactosamine formation; UDP-N-acetylgalactosamine synthesis
Parent terms: is a nucleotide-sugar biosynthetic process; is a UDP-N-acetylgalactosamine metabolic process; is a amino sugar biosynthetic process
